# GOBP_MITOCHONDRIAL_RESPIRATORY_CHAIN_COMPLEX_ASSEMBLY

Organism: Mus musculus
Source: MSigDB 2026.2.Mm, GO biological process

mitochondrial respiratory chain complex assembly

Members (104):
- Acad9 (acyl-Coenzyme A dehydrogenase family, member 9)
- Aifm1 (apoptosis-inducing factor, mitochondrion-associated 1)
- Atf4 (activating transcription factor 4)
- Atp23 (ATP23 metallopeptidase and ATP synthase assembly factor homolog)
- Atp5f1d (ATP synthase F1 subunit delta)
- Atpaf1 (ATP synthase mitochondrial F1 complex assembly factor 1)
- Atpaf2 (ATP synthase mitochondrial F1 complex assembly factor 2)
- AU015836 (expressed sequence AU015836)
- Bcs1l (BCS1 homolog, ubiquinol-cytochrome c reductase complex chaperone)
- Cep89 (centrosomal protein 89)
- Chchd4 (coiled-coil-helix-coiled-coil-helix domain containing 4)
- Chchd7 (coiled-coil-helix-coiled-coil-helix domain containing 7)
- Cmc1 (C-X9-C motif containing 1)
- Coa3 (cytochrome C oxidase assembly factor 3)
- Coa4 (cytochrome c oxidase assembly factor 4)
- Coa5 (cytochrome C oxidase assembly factor 5)
- Coa6 (cytochrome c oxidase assembly factor 6)
- Coa7 (cytochrome c oxidase assembly factor 7)
- Coa8 (cytochrome c oxidase assembly factor 8)
- Cox11 (cytochrome c oxidase assembly protein 11, copper chaperone)
- Cox14 (cytochrome c oxidase assembly protein 14)
- Cox16 (cytochrome c oxidase assembly protein 16)
- Cox17 (cytochrome c oxidase assembly protein 17, copper chaperone)
- Cox18 (cytochrome c oxidase assembly protein 18)
- Cox19 (cytochrome c oxidase assembly protein 19)
- Cox20 (cytochrome c oxidase assembly protein 20)
- Cox7a1 (cytochrome c oxidase subunit 7A1)
- Cox7a2l (cytochrome c oxidase subunit 7A2 like)
- Dmac1 (distal membrane arm assembly complex 1)
- Dmac2 (distal membrane arm assembly complex 2)
- Ecsit (ECSIT signalling integrator)
- Eif2ak3 (eukaryotic translation initiation factor 2 alpha kinase 3)
- Eif2s1 (eukaryotic translation initiation factor 2, subunit 1 alpha)
- Fastkd3 (FAST kinase domains 3)
- Fmc1 (formation of mitochondrial complex V assembly factor 1)
- Foxred1 (FAD-dependent oxidoreductase domain containing 1)
- Higd1a (HIG1 domain family, member 1A)
- Higd1b (HIG1 domain family, member 1B)
- Higd1c (HIG1 domain family, member 1C)
- Higd2a (HIG1 domain family, member 2A)
- Immp2l (IMP2 inner mitochondrial membrane peptidase-like (S. cerevisiae))
- Lyrm2 (LYR motif containing 2)
- Lyrm7 (LYR motif containing 7)
- mt-Nd1 (NADH dehydrogenase 1, mitochondrial)
- mt-Nd2 (NADH dehydrogenase 2, mitochondrial)
- mt-Nd4 (NADH dehydrogenase 4, mitochondrial)
- mt-Nd5 (NADH dehydrogenase 5, mitochondrial)
- mt-Nd6 (NADH dehydrogenase 6, mitochondrial)
- Mtln (mitoregulin)
- Ndufa13 (NADH:ubiquinone oxidoreductase subunit A13)
- Ndufa6 (NADH:ubiquinone oxidoreductase subunit A6)
- Ndufaf1 (NADH:ubiquinone oxidoreductase complex assembly factor 1)
- Ndufaf2 (NADH:ubiquinone oxidoreductase complex assembly factor 2)
- Ndufaf3 (NADH:ubiquinone oxidoreductase complex assembly factor 3)
- Ndufaf4 (NADH:ubiquinone oxidoreductase complex assembly factor 4)
- Ndufaf5 (NADH:ubiquinone oxidoreductase complex assembly factor 5)
- Ndufaf6 (NADH:ubiquinone oxidoreductase complex assembly factor 6)
- Ndufaf7 (NADH:ubiquinone oxidoreductase complex assembly factor 7)
- Ndufaf8 (NADH:ubiquinone oxidoreductase complex assembly factor 8)
- Ndufc2 (NADH:ubiquinone oxidoreductase subunit C2)
- Ndufs1 (NADH:ubiquinone oxidoreductase core subunit S1)
- Ndufs2 (NADH:ubiquinone oxidoreductase core subunit S2)
- Ndufs3 (NADH:ubiquinone oxidoreductase core subunit S3)
- Ndufs4 (NADH:ubiquinone oxidoreductase core subunit S4)
- Ndufs5 (NADH:ubiquinone oxidoreductase core subunit S5)
- Ndufs6 (NADH:ubiquinone oxidoreductase core subunit S6)
- Ndufs7 (NADH:ubiquinone oxidoreductase core subunit S7)
- Ndufs8 (NADH:ubiquinone oxidoreductase core subunit S8)
- Nubpl (nucleotide binding protein-like)
- Ociad2 (OCIA domain containing 2)
- Oma1 (OMA1 zinc metallopeptidase)
- Oxa1l (oxidase assembly 1-like)
- Pet100 (PET100 homolog)
- Pet117 (PET117 homolog)
- Pnkd (paroxysmal nonkinesiogenic dyskinesia)
- Rab5if (RAB5 interacting factor)
- Sco1 (SCO1 cytochrome c oxidase assembly protein)
- Sco2 (SCO2 cytochrome c oxidase assembly protein)
- Sdhaf1 (succinate dehydrogenase complex assembly factor 1)
- Sdhaf2 (succinate dehydrogenase complex assembly factor 2)
- Sdhaf3 (succinate dehydrogenase complex assembly factor 3)
- Sdhaf4 (succinate dehydrogenase complex assembly factor 4)
- Slc25a33 (solute carrier family 25, member 33)
- Smim20 (small integral membrane protein 20)
- Stmp1 (short transmembrane mitochondrial protein 1)
- Surf1 (surfeit gene 1)
- Taco1 (translational activator of mitochondrially encoded cytochrome c oxidase I)
- Tfam (transcription factor A, mitochondrial)
- Timm21 (translocase of inner mitochondrial membrane 21)
- Timmdc1 (translocase of inner mitochondrial membrane domain containing 1)
- Tmem126a (transmembrane protein 126A)
- Tmem126b (transmembrane protein 126B)
- Tmem186 (transmembrane protein 186)
- Tmem223 (transmembrane protein 223)
- Tmem242 (transmembrane protein 242)
- Tmem70 (transmembrane protein 70)
- Ttc19 (tetratricopeptide repeat domain 19)
- Uqcc1 (ubiquinol-cytochrome c reductase complex assembly factor 1)
- Uqcc2 (ubiquinol-cytochrome c reductase complex assembly factor 2)
- Uqcc3 (ubiquinol-cytochrome c reductase complex assembly factor 3)
- Uqcc4 (ubiquinol-cytochrome c reductase complex assembly factor 4)
- Uqcc5 (ubiquinol-cytochrome c reductase complex assembly factor 5)
- Uqcc6 (ubiquinol-cytochrome c reductase complex assembly factor 6)
- Uqcrc1 (ubiquinol-cytochrome c reductase core protein 1)

Exact source: GO:0033108
